Gene group: Tubulin epsilon family (TUBE)
Species: Homo sapiens
Database: HGNC gene groups
Description: The tubulin epsilon family has a single member, TUBE1. Epsilon tubulin has functions in common with delta tubulin but is classed as a separate subfamily. Epsilon and delta tubulin are required for triplet microtubule stability in centrioles and basal bodies. Mutations in these tubulins result in compromised triplet microtubule structures, wherein the centriole loses its ability to facilitate efficient mitosis and the basal body has a reduced ability to form cilia. Delta and epsilon tubulin can interact with each other and are posited to interact with both alpha/beta tubulin and non-tubulin proteins. Delta and epsilon tubulin have shown localization to non-centriolar structures, indicative of a potential function outside the centriole. References: PMID:10620804, PMID:33867233.
Identifier: HGNC group 3669
Parent terms: subgroup of Tubulins (TUB)

Members (1):
- TUBE1 (tubulin epsilon 1)
